GO term: dCMP kinase activity
Species: Sus scrofa
Database: Gene Ontology annotations
Description: Catalysis of the reaction: ATP + dCMP = ADP + dCDP.
Identifier: GO:0036431
Synonyms: ATP:dCMP phosphotransferase activity
Parent terms: is a deoxynucleoside phosphate kinase activity, ATP as phosphate donor
Aspect: molecular function
Evidence codes: IEA electronic annotation

Genes annotated directly (3):
- AK7 (adenylate kinase 7): enables, IEA
- AK8 (adenylate kinase 8): enables, IEA
- CMPK1 (cytidine/uridine monophosphate kinase 1): enables, IEA
